# flurazepam

Organism: Homo sapiens
Source: DrugCentral

Targets (4):
- GABRA1 (gamma-aminobutyric acid type A receptor subunit alpha1): positive allosteric modulator; mechanism of action; pIC50 8.1; ion channel
- GABRB2 (gamma-aminobutyric acid type A receptor subunit beta2): positive allosteric modulator; mechanism of action; pIC50 8.1; ion channel
- GABRG2 (gamma-aminobutyric acid type A receptor subunit gamma2): positive allosteric modulator; mechanism of action; pIC50 8.1; ion channel
- SLC22A2 (solute carrier family 22 member 2): pIC50 4.222; transporter
